Organism: Mus musculus
Source: Alliance of Genome Resources disease annotations
Evidence codes: IEA electronic annotation; TAS traceable author statement

Associated genes (1):
- Ankrd11 (ankyrin repeat domain 11): implicated, TAS (Ankrd11<tm1c(EUCOMM)Wtsi>) PMID:33996804 | implicated via orthology, IEA based on ANKRD11 (Hsa)

Disease: KBG syndrome
A syndrome that is characterized by short stature, moderate to severe degrees of mental retardation, developmental abnormalities of the limbs, bones of the spine (vertebrae), extremities, and/or underdevelopment of the bones of the skeleton.
Identifier: DOID:14780
Synonyms: KBGS; Short stature, characteristic facies, macrodontia, mental retardation, and skeletal anomalies
Parent terms: is a spinal disease; is a bone development disease; is a intellectual disability; is a syndrome; is a Facies; is a Multiple Abnormalities; is a Tooth Abnormalities
